Organism: Xenopus tropicalis
Source: Alliance of Genome Resources disease annotations
Evidence codes: IEA electronic annotation

Associated genes (1):
- ubap1l (ubiquitin associated protein 1 like): implicated via orthology, IEA based on UBAP1L (Hsa)

Disease: Zeitz-Han retinal dystrophy
A retinal degeneration that is characterized by a variable retinal phenotypes, predominantly described as rod-cone dystrophy with some patients clinically diagnosed as having retinitis pigmentosa, but also including cases of cone-rod and cone dystrophy and that has material basis in homozygous or compound heterozygous mutation in the ubiquitin-associated protein (UBAP1L) gene on chromosome 15q22.
Identifier: DOID:0081462
Synonyms: RETINAL DYSTROPHY, ZEITZ-HAN TYPE
Parent terms: is a retinal degeneration
